Structure: circular muscle of ductus deferens
Species: Mus musculus
Database: Alliance of Genome Resources curated wild-type expression
Identifier: EMAPA:30055
Parent terms: part of muscle of ductus deferens
Aspect: anatomical structure

Genes expressed here (1):
- Myh11 (myosin, heavy polypeptide 11, smooth muscle): (TS28, RNA in situ)
